Organism: Homo sapiens
Source: Enrichr library Virus-Host PPI P-HIPSTer 2020
Set type: human proteins that interact, or are predicted to interact, with a virus or viral protein
Resource: http://phipster.org/

Genes (32):
APP BAG3 BRCA1 CD55 CDK2 CUL1 CUL3 CXADR CYC1 EGFR ELAVL1 ESR1 GRB2 GSK3B HDAC1 HSPA4 ING2 NPM1 SFN SNX6 TAP2 TERF2 TP53 TRIB3 UBC
UBD YWHAB YWHAE YWHAG YWHAH YWHAQ YWHAZ

Set: Echovirus E7 3D
